# Acth Syndrome, Ectopic

Organism: Homo sapiens
Source: Harmonizome dataset DisGeNET Gene-Disease Associations
Set type: disease
Association: gene-disease associations curated from genetic association studies
Measurement: genetic association by data aggregation from genome-wide association and other genetic association studies

Genes (10):
- SST (somatostatin)
- REN (renin)
- GHSR (growth hormone secretagogue receptor)
- POMC (proopiomelanocortin)
- AVPR1B (arginine vasopressin receptor 1B)
- NR3C1 (nuclear receptor subfamily 3 group C member 1)
- CRH (corticotropin releasing hormone)
- HSD11B2 (hydroxysteroid 11-beta dehydrogenase 2)
- SMUG1 (single-strand-selective monofunctional uracil-DNA glycosylase 1)
- PAK3 (p21 (RAC1) activated kinase 3)

Link: https://www.disgenet.org/browser/0/1/0/C0001231
